arylformamidase activity
Dictyostelium discoideum, Gene Ontology annotations

Catalysis of the reaction: N-formyl-L-kynurenine + H2O = formate + L-kynurenine.

Identifier: GO:0004061
Parent terms: is a hydrolase activity, acting on carbon-nitrogen (but not peptide) bonds, in linear amides
Aspect: molecular function
Evidence codes: IEA electronic annotation

Genes annotated directly (1):
- DDB_G0283413 (hypothetical protein): enables, IEA
